Organism: Homo sapiens
Source: DGIdb

Targets (6):
- APOBEC3A (apolipoprotein B mRNA editing enzyme catalytic subunit 3A): DTC
- APOBEC3G (apolipoprotein B mRNA editing enzyme catalytic subunit 3G): DTC
- BAZ2B (bromodomain adjacent to zinc finger domain 2B): DTC
- GMNN (geminin DNA replication inhibitor): DTC
- KDM4A (lysine demethylase 4A): DTC
- RAB9A (RAB9A, member RAS oncogene family): DTC

Compound: NSC-50690
